Organism: Mus musculus
Source: Gene Ontology annotations
Aspect: biological process
Evidence codes: IMP mutant phenotype; ISS sequence or structural similarity

Genes annotated directly (1):
- Foxf1 (forkhead box F1): acts upstream of or within, IMP PMID:17261592

Genes annotated directly: involved in, ISS (4):
Acta1, Acta2, Actc1, Actg2

GO term: mesenchyme migration
The process in which the population of cells that make up a mesenchyme undergo directed movement.
Identifier: GO:0090131
Parent terms: is a tissue migration; part of mesenchyme morphogenesis
